Organism: Rattus norvegicus
Source: miRDB v6.0
Method: targets predicted by MirTarget, scored from 50 to 100; a score above 80 is most likely real

Predicted targets, score 80 to 90 (60):
- Phospho2 (phosphatase, orphan 2)
- Ctcf (CCCTC-binding factor)
- Gabpa (GA binding protein transcription factor subunit alpha)
- Plekhb1 (pleckstrin homology domain containing B1)
- Smarcd2 (SWI/SNF related BAF chromatin remodeling complex subunit D2)
- Coro1a (coronin 1A)
- Aff4 (ALF transcription elongation factor 4)
- Eif3h (eukaryotic translation initiation factor 3, subunit H)
- Sbno1 (strawberry notch homolog 1)
- Kdm4b (lysine demethylase 4B)
- Ptprj (protein tyrosine phosphatase, receptor type, J)
- Pcdhga12 (protocadherin gamma subfamily A, 12)
- Zbtb11 (zinc finger and BTB domain containing 11)
- Hycc2 (hyccin PI4KA lipid kinase complex subunit 2)
- Tspan3 (tetraspanin 3)
- Zmym3 (zinc finger MYM-type containing 3)
- Plcb1 (phospholipase C beta 1)
- Otud4 (OTU deubiquitinase 4)
- Slc8a3 (solute carrier family 8 member A3)
- Srsf6 (serine and arginine rich splicing factor 6)
- Stx6 (syntaxin 6)
- Poglut3 (protein O-glucosyltransferase 3)
- Rabgap1 (RAB GTPase activating protein 1)
- Golph3 (golgi phosphoprotein 3)
- Fam91a1 (family with sequence similarity 91, member A1)
- Appbp2 (amyloid beta precursor protein binding protein 2)
- Pdia6 (protein disulfide isomerase family A, member 6)
- Tnpo1 (transportin 1)
- Cnot4 (CCR4-NOT transcription complex, subunit 4)
- Nufip1 (nuclear FMR1 interacting protein 1)
- Cpe (carboxypeptidase E)
- Kdm5b (lysine demethylase 5B)
- Zdhhc13 (zDHHC palmitoyltransferase 13)
- Camlg (calcium modulating ligand)
- Trim16 (tripartite motif-containing 16)
- Sh2d4a (SH2 domain containing 4A)
- Hus1 (HUS1 checkpoint clamp component)
- Slc30a1 (solute carrier family 30 member 1)
- Klhl28 (kelch-like family member 28)
- Gdf11 (growth differentiation factor 11)
- Mtss1 (MTSS I-BAR domain containing 1)
- Tef (TEF transcription factor, PAR bZIP family member)
- Gatad2a (GATA zinc finger domain containing 2A)
- Kitlg (KIT ligand)
- P4ha2 (prolyl 4-hydroxylase subunit alpha 2)
- Nup107 (nucleoporin 107)
- Gria2 (glutamate ionotropic receptor AMPA type subunit 2)
- Foxp4 (forkhead box P4)
- Mthfd2 (methylenetetrahydrofolate dehydrogenase (NADP+ dependent) 2, methenyltetrahydrofolate cyclohydrolase)
- Bmf (Bcl2 modifying factor)
- Ttpal (alpha tocopherol transfer protein like)
- Agl (amylo-alpha-1,6-glucosidase and 4-alpha-glucanotransferase)
- Pprc1 (PPARG related coactivator 1)
- Dmrta2 (DMRT-like family A2)
- Matr3 (matrin 3)
- Raph1 (Ras association (RalGDS/AF-6) and pleckstrin homology domains 1)
- Rsbn1 (round spermatid basic protein 1)
- Calb1 (calbindin 1)
- Nfat5 (nuclear factor of activated T-cells 5)
- Ago1 (argonaute RISC component 1)

Predicted targets, score 90 to 100 (23):
Ap1ar, Cbfa2t3, Ccar2, Csnk1d, Dab2, Ext2, Garre1, Irgq, Klhl20, Lratd1, Mitf, Nr3c2, Nup153, Palm2akap2, Rab23, Rai14, Rnf14, Sde2, Serp1, Stt3a, Sub1, Vangl1, Zfp609

Transcript models since retired from RefSeq, score 80 or more (3):
NM_001107035, NM_001108631, NM_198755

microRNA: rno-miR-742-3p
